# increased RNA splicing at cryptic splice sites

Organism: Schizosaccharomyces pombe
Source: PomBase single-locus phenotype annotations

A cellular process phenotype observed in the vegetative growth phase of the life cycle in which the occurrence of splicing of RNA primary transcripts at sites that are not normally frequently used (or not spliced at all) is increased.

Genes whose perturbation gives this phenotype (10):
- bpb1 (zinc finger-splicing factor Bpb1): bpb1-R228C (amino_acid_mutation, Not assayed or wild type, reporter gene assay) PMID:42420319
- cdc2 (cyclin-dependent protein kinase Cdk1/Cdc2): cdc2-I2mut (nucleotide_mutation, Not assayed or wild type, gel electrophoresis) PMID:8665408
- luc7 (U1 snRNP-associated protein Luc7): luc7-R205H (amino_acid_mutation, Not assayed or wild type, reporter gene assay) PMID:42420319
- mtl1 (exosome RNA helicase subunit Mtl1): mtl1-1 (amino_acid_mutation, Not assayed or wild type, transcript expression level) PMID:24210919
- mug174 (coilin Mug174): mug174-W17* (partial_amino_acid_deletion, Not assayed or wild type, reporter gene assay) PMID:42420319; mug174-1 (amino_acid_mutation, Not assayed or wild type, reporter gene assay) PMID:42420319
- red1 (protein Red1): red1delta (deletion, transcript expression level) PMID:24210919
- rrp6 (exosome 3'-5' exoribonuclease subunit Rrp6): rrp6delta (deletion, transcript expression level) PMID:24210919
- SPOM_SPAC18G6.13 (uncharacterized protein): eas1-W107* (partial_amino_acid_deletion, Not assayed or wild type, reporter gene assay) PMID:42420319; eas1-I74N (amino_acid_mutation, Not assayed or wild type, reporter gene assay) PMID:42420319; eas1-W38* (partial_amino_acid_deletion, Not assayed or wild type, reporter gene assay) PMID:42420319; 2 more
- tgs1 (RNA methyltransferase Tgs1): tgs1-T55I,P152S (amino_acid_mutation, Not assayed or wild type, reporter gene assay) PMID:42420319; tgs1-G154D (amino_acid_mutation, Not assayed or wild type, reporter gene assay) PMID:42420319; tgs1-R39* (partial_amino_acid_deletion, Not assayed or wild type, reporter gene assay) PMID:42420319; 3 more
- upf1 (ATP-dependent RNA helicase Upf1): upf1delta (deletion, transcript expression level) PMID:41501458

Identifier: FYPO:0003237
Synonyms: increased RNA splicing at cryptic splice sites during vegetative growth; increased RNA splicing of cryptic introns
Parent terms: is a increased RNA splicing, via spliceosome
